Organism: Danio rerio
Source: Alliance of Genome Resources disease annotations
Evidence codes: IEA electronic annotation

Associated genes (1):
- rad54l (RAD54 like): implicated via orthology, IEA based on Rad54l (Mmu)

Further genes annotated to more specific terms (15):
tsc1a, vsx1, caprin2, cyp1b1, pitx2, cpamd8, pitx3, pax6b, foxc1b, b3glcta, foxc1a, b3glctb, tsc1b, foxe3, pax6a

Disease: sclerocornea
A corneal disease in which the cornea blends with sclera, resulting in clouding of the cornea.
Identifier: DOID:0060252
Synonyms: isolated congenital sclerocornea
Parent terms: is a corneal disease
Child terms with annotated genes: anterior segment dysgenesis (15)
